thioesterase binding
Homo sapiens, miEAA, miRPathDB GO Molecular function mature

microRNAs (4):
- hsa-miR-146a-5p
- hsa-miR-183-3p
- hsa-miR-34a-5p
- hsa-miR-583
